Gene list: TG(22:5(4Z,7Z,10Z,13Z,16Z)/22:1(13Z)/20:4(8Z,11Z,14Z,17Z))
Species: Homo sapiens
Database: Harmonizome dataset HMDB Metabolites of Enzymes
Link: http://www.hmdb.ca/metabolites/HMDB55016
Set type: metabolite
Association: protein-metabolite associations by manual literature curation
Measurement: association by literature curation

Genes (34):
- MOGAT2 (monoacylglycerol O-acyltransferase 2)
- CES1 (carboxylesterase 1)
- APOA4 (apolipoprotein A4)
- SLC27A1 (solute carrier family 27 member 1)
- MOGAT1 (monoacylglycerol O-acyltransferase 1)
- CPT2 (carnitine palmitoyltransferase 2)
- P4HB (prolyl 4-hydroxylase subunit beta)
- PNLIP (pancreatic lipase)
- MTTP (microsomal triglyceride transfer protein)
- PNPLA4 (patatin like domain 4, phospholipase and triacylglycerol lipase)
- MGLL (monoglyceride lipase)
- LIPF (lipase F, gastric type)
- CEL (carboxyl ester lipase)
- PLB1 (phospholipase B1)
- CETP (cholesteryl ester transfer protein)
- PNLIPRP1 (pancreatic lipase related protein 1)
- DGAT1 (diacylglycerol O-acyltransferase 1)
- APOE (apolipoprotein E)
- LPL (lipoprotein lipase)
- PNPLA3 (patatin like domain 3, 1-acylglycerol-3-phosphate O-acyltransferase)
- APOA1 (apolipoprotein A1)
- CPT1B (carnitine palmitoyltransferase 1B)
- LIPG (lipase G, endothelial type)
- MOGAT3 (monoacylglycerol O-acyltransferase 3)
- APOC3 (apolipoprotein C3)
- APOA5 (apolipoprotein A5)
- PNLIPRP2 (pancreatic lipase related protein 2 (gene/pseudogene))
- LIPA (lipase A, lysosomal acid type)
- CPT1A (carnitine palmitoyltransferase 1A)
- LIPC (lipase C, hepatic type)
- LIPE (lipase E, hormone sensitive type)
- CD36 (CD36 molecule (CD36 blood group))
- DGAT2 (diacylglycerol O-acyltransferase 2)
- APOB (apolipoprotein B)
